Gene list: glioblastoma multiforme
Species: Homo sapiens
Database: Harmonizome dataset GWASdb SNP-Disease Associations
Description: The most malignant astrocytic tumor (WHO grade IV). It is composed of poorly differentiated neoplastic astrocytes and it is characterized by the presence of cellular polymorphism, nuclear atypia, brisk mitotic activity, vascular thrombosis, microvascular proliferation and necrosis. It typically affects adults and is preferentially located in the cerebral hemispheres. It may develop from diffuse astrocytoma WHO grade II or anaplastic astrocytoma (secondary glioblastoma), but more frequently, it manifests after a short clinical history de novo, without evidence of a less malignant precursor lesion (primary glioblastoma). Two histologic variants are recognized: giant cell glioblastoma and gliosarcoma. (WHO). Glial cell derived tumors arising from the optic nerve, usually presenting in childhood. Roughly 50% are associated with NEUROFIBROMATOSIS 1. Clinical manifestations include decreased visual acuity; EXOPHTHALMOS; NYSTAGMUS, PATHOLOGIC; STRABISMUS; pallor or swelling of the optic disc; and INTRACRANIAL HYPERTENSION. The tumor may extend into the optic chiasm and hypothalamus (MeSH).|A malignant form of astrocytoma histologically characterized by pleomorphism of cells, nuclear atypia, microhemorrhage, and necrosis. They may arise in any region of the central nervous system, with a predilection for the cerebral hemispheres, basal ganglia, and commissural pathways. Clinical presentation most frequently occurs in the fifth or sixth decade of life with focal neurologic signs or seizures (MeSH).|A malignant form of astrocytoma histologically characterized by pleomorphism of cells, nuclear atypia, microhemorrhage, and necrosis. They may arise in any region of the central nervous system, with a predilection for the cerebral hemispheres, basal ganglia, and commissural pathways. Clinical presentation most frequently occurs in the fifth or sixth decade of life with focal neurologic signs or seizures. (Experimental Factor Ontology, EFO_0000519)
Link: http://jjwanglab.org/gwasdb/gwasdb2/gwasdb2/go_trait/DOID:3068
Set type: disease
Association: gene-disease associations by manual GWAS curation
Measurement: genetic association by data aggregation from genome-wide association and other genetic association studies

Genes (65):
- APBA2 (amyloid beta precursor protein binding family A member 2)
- USP10 (ubiquitin specific peptidase 10)
- KAT2B (lysine acetyltransferase 2B)
- LINC00189 (long independently transcribed non-coding RNA 189)
- DCC (DCC netrin 1 receptor)
- ABCC1 (ATP binding cassette subfamily C member 1 (ABCC1 blood group))
- FARP1 (FERM, ARH/RhoGEF and pleckstrin domain protein 1)
- CACNA1C (calcium voltage-gated channel subunit alpha1 C)
- OGFRL1 (opioid growth factor receptor like 1)
- FRMD8 (FERM domain containing 8)
- PCSK6 (proprotein convertase subtilisin/kexin type 6)
- IQSEC3 (IQ motif and Sec7 domain ArfGEF 3)
- ITPR2 (inositol 1,4,5-trisphosphate receptor type 2)
- MAN1B1 (mannosidase alpha class 1B member 1)
- SHROOM3 (shroom family member 3)
- LOC146513
- ZMYND15 (zinc finger MYND-type containing 15)
- TTYH1 (tweety family member 1)
- LOC100507195
- BTNL2 (butyrophilin like 2)
- ALKBH6 (alkB homolog 6, nucleotide demethylase)
- DOCK1 (dedicator of cytokinesis 1)
- CLIP3 (CAP-Gly domain containing linker protein 3)
- SRGAP1 (SLIT-ROBO Rho GTPase activating protein 1)
- SCARB1 (scavenger receptor class B member 1)
- PTPRO (protein tyrosine phosphatase receptor type O)
- PAQR5 (progestin and adipoQ receptor family member 5)
- GPA33 (glycoprotein A33)
- ADARB2 (adenosine deaminase RNA specific B2 (inactive))
- AIFM2 (AIF family member 2, ferroptosis suppressor)
- SP100 (SP100 nuclear body protein)
- GTSF1 (gametocyte specific factor 1)
- RNF168 (ring finger protein 168)
- FAM13A (family with sequence similarity 13 member A)
- DPH6 (diphthamine biosynthesis 6)
- MRPL23 (mitochondrial ribosomal protein L23)
- FOXP1 (forkhead box P1)
- ARHGEF10 (Rho guanine nucleotide exchange factor 10)
- PPA2 (inorganic pyrophosphatase 2)
- DLG2 (discs large MAGUK scaffold protein 2)
- PRKN (parkin RBR E3 ubiquitin protein ligase)
- GNAI1 (G protein subunit alpha i1)
- NUDT3 (nudix hydrolase 3)
- PITPNM3 (PITPNM family member 3)
- DOCK5 (dedicator of cytokinesis 5)
- CDH23 (cadherin related 23)
- DGKI (diacylglycerol kinase iota)
- TMEM222 (transmembrane protein 222)
- CEP128 (centrosomal protein 128)
- DAB1 (DAB adaptor protein 1)
- PKHD1 (PKHD1 ciliary IPT domain containing fibrocystin/polyductin)
- GABRB1 (gamma-aminobutyric acid type A receptor subunit beta1)
- AADACL3 (arylacetamide deacetylase like 3)
- ARID1A (AT-rich interaction domain 1A)
- INSC (INSC spindle orientation adaptor protein)
- LOXHD1 (lipoxygenase homology PLAT domains 1)
- MARCHF1 (membrane associated ring-CH-type finger 1)
- MTHFR (methylenetetrahydrofolate reductase)
- SLIT3 (slit guidance ligand 3)
- MROH2A (maestro heat like repeat family member 2A)
- RAI1 (retinoic acid induced 1)
- MTUS1 (microtubule associated scaffold protein 1)
- ADGRB3 (adhesion G protein-coupled receptor B3)
- SASH1 (SAM and SH3 domain containing 1)
- ONECUT2 (one cut homeobox 2)
